Organism: Homo sapiens
Source: Enrichr library Virus-Host PPI P-HIPSTer 2020
Set type: human proteins that interact, or are predicted to interact, with a virus or viral protein
Resource: http://phipster.org/

Genes (159):
TREM2, TMIGD1, IL40, HSPG2, CD300E, IZUMO1, B2M, PTPRB, STAT3, SIRPD, TRBV12-3, LY6G6F, CD8A, GSK3B, CTNNB1, IGF1R, LILRB1, SIGLEC6, SRC, CEACAM19, FCRL1, NEXN, LAIR2, FN1, IL1RAPL1,
FLNB, HMCN2, TNXA, CEACAM21, EPHA4, PGF, IGDCC3, ADRB2, PXDNL, BTN3A2, PALLD, YWHAH, MPZL3, IGSF9B, CDK2, KIT, EP300, NTRK1, MYBPHL, CRTAM, CADM2, CEACAM1, YWHAQ, LILRA5, FGFR2,
KIR2DL1, CD226, SNED1, FLNC, SLAMF9, NEGR1, CSNK2A1, L1CAM, NCR2, ICOSLG, BAG3, MXRA8, EGFR, HMCN1, SCN4B, TTN, KAZALD1, ATM, BCAM, CADM3, SLAMF7, SIGLEC15, YWHAB, VSTM2B, FLNA,
VSIG1, VSTM5, BTNL10P, NECTIN3, ITGA4, ALPK3, CD200R1L, MYBPC2, SCN2B, TIMD4, SMAD3, ICOS, CEACAM4, MPZ, NPM1, TP53, IGSF21, TRB, NRG1, CADM4, STAT1, MSN, LRRC24, HAVCR1, VSIG4,
NRG2, HHLA2, LSAMP, PDGFRL, EZR, TRGV3, CLMP, HEPACAM, IGSF11, TRIB3, ILDR1, SFN, SIGLEC1, PSG2, UBC, CEACAM16, CD300LD, ARRB2, GRB2, YWHAG, GPA33, SIRPB2, NECTIN1, MOG, LILRA2,
ESAM, VCAM1, KIR3DL2, RASAL1, PSMD4, NECTIN2, KIR3DS1, CD200R1, UBD, PSG8, LILRB2, ROR2, NECTIN4, PTPRQ, FCRLA, DSCAM, NPHS1, SIRPA, JAM2, VSTM4, VSIG10, TRA, VEGFB, KIR3DL1, SLAMF8,
JAM3, FLT4, YWHAZ, MPZL2, CD4, VSTM2L, YWHAE, PSG11, IGSF8

Gene set: Cercopithecine betaherpesvirus 5 membrane protein RL11M (gene: RL11M)
